Set: TG(20:2n6/14:0/22:5(7Z,10Z,13Z,16Z,19Z))
Species: Homo sapiens
Database: Harmonizome dataset HMDB Metabolites of Enzymes
Link: http://www.hmdb.ca/metabolites/HMDB53274
Set type: metabolite
Association: protein-metabolite associations by manual literature curation
Measurement: association by literature curation

Genes (34):
DGAT2, SLC27A1, CPT1A, LPL, APOC3, CES1, CETP, PNPLA3, DGAT1, PNLIPRP1, LIPG, APOA5, CEL, MOGAT2, LIPC, MOGAT1, APOB, APOA4, APOE, CPT2, MTTP, LIPA, PLB1, P4HB, LIPE,
APOA1, LIPF, CD36, MOGAT3, CPT1B, PNLIPRP2, PNPLA4, MGLL, PNLIP
